Organism: Aspergillus nidulans FGSC A4
Source: Gene Ontology annotations
Aspect: biological process
Evidence codes: IBA biological aspect of ancestor; IEA electronic annotation

Genes annotated directly (3):
- ANIA_06616 (protein nuvG): involved in, IBA; IEA
- ANIA_03450 (serine/threonine protein kinase CDC7): involved in, IEA
- ANIA_02969 (replication factor C subunit 2): involved in, IEA

Genes annotated directly: involved in, IBA (4):
- ANIA_06896 (BRCT domain protein)
- ANIA_04571 (uncharacterized protein)
- ANIA_01759 (uncharacterized protein)
- ANIA_08876 (putative cell cycle checkpoint protein Rad17)

GO term: mitotic DNA replication checkpoint signaling
A signal transduction process that contributes to a mitotic DNA replication checkpoint.
Identifier: GO:0033314
Synonyms: mitotic cell cycle DNA replication checkpoint; mitotic DNA replication checkpoint; S-M checkpoint; S-M DNA replication checkpoint; signal transduction involved in S-M checkpoint
Parent terms: is a DNA replication checkpoint signaling; is a mitotic DNA integrity checkpoint signaling; is a mitotic G2/M transition checkpoint
